GO term: gamete generation
Species: Homo sapiens
Database: Gene Ontology annotations
Description: The generation and maintenance of gametes in a multicellular organism. A gamete is a haploid reproductive cell.
Identifier: GO:0007276
Parent terms: is a multicellular organismal reproductive process; part of sexual reproduction
Child terms with annotated genes: germ cell development (286); female gamete generation (104); primordial germ cell migration (3); germ cell proliferation (1); male gamete generation (526)
Aspect: biological process
Further genes annotated only to more specific terms: 611
Evidence codes: IBA biological aspect of ancestor; IEA electronic annotation; ISS sequence or structural similarity

Genes annotated directly (6):
- DDX3X (DEAD-box helicase 3 X-linked): involved in, IBA
- DDX3Y (DEAD-box helicase 3 Y-linked): involved in, IBA
- DDX4 (DEAD-box helicase 4): involved in, IBA
- GGN (gametogenetin): involved in, IEA; ISS
- NR6A1 (nuclear receptor subfamily 6 group A member 1): involved in, ISS; IEA
- YTHDF2 (YTH N6-methyladenosine RNA binding protein F2): involved in, ISS; IEA

Genes annotated directly: involved in, IEA (9):
- MCM9 (minichromosome maintenance 9 homologous recombination repair factor)
- SPATA22 (spermatogenesis associated 22)
- SPIN1 (spindlin 1)
- SPIN2A (spindlin family member 2A)
- SPIN2B (spindlin family member 2B)
- SPIN3 (spindlin family member 3)
- SPIN4 (spindlin family member 4)
- USP9X (ubiquitin specific peptidase 9 X-linked)
- USP9Y (ubiquitin specific peptidase 9 Y-linked)
